Organism: Mus musculus
Source: miEAA, GO Annotations indirect mature

microRNAs (62):
mmu-let-7b-5p, mmu-miR-1187, mmu-miR-1198-5p, mmu-miR-122-5p, mmu-miR-124-3p, mmu-miR-129-5p, mmu-miR-136-5p, mmu-miR-142a-3p, mmu-miR-17-5p, mmu-miR-181a-5p, mmu-miR-181b-5p, mmu-miR-181c-5p, mmu-miR-181d-5p, mmu-miR-19b-3p, mmu-miR-1a-3p, mmu-miR-206-3p, mmu-miR-223-3p, mmu-miR-26a-5p, mmu-miR-297a-5p, mmu-miR-297b-3p, mmu-miR-30e-5p, mmu-miR-324-3p, mmu-miR-329-3p, mmu-miR-33-5p, mmu-miR-335-3p,
mmu-miR-340-5p, mmu-miR-346-5p, mmu-miR-34a-5p, mmu-miR-34b-5p, mmu-miR-362-3p, mmu-miR-362-5p, mmu-miR-377-3p, mmu-miR-425-5p, mmu-miR-466a-3p, mmu-miR-466a-5p, mmu-miR-466d-3p, mmu-miR-466d-5p, mmu-miR-466e-3p, mmu-miR-466e-5p, mmu-miR-466f-3p, mmu-miR-466i-3p, mmu-miR-466i-5p, mmu-miR-466k, mmu-miR-466l-5p, mmu-miR-466n-3p, mmu-miR-466p-5p, mmu-miR-467f, mmu-miR-467g, mmu-miR-511-3p, mmu-miR-541-5p,
mmu-miR-543-3p, mmu-miR-546, mmu-miR-669m-3p, mmu-miR-690, mmu-miR-6951-3p, mmu-miR-7116-3p, mmu-miR-743a-3p, mmu-miR-743b-3p, mmu-miR-758-3p, mmu-miR-7650-3p, mmu-miR-7b-5p, mmu-miR-9-5p

microRNA set: regulation of G0 to G1 transition (GO:0070316)
